Gene set: MP_ABNORMAL_BILE_SALT_LEVEL
Species: Mus musculus
Database: MSigDB 2026.2.Mm, Mammalian Phenotype Ontology
Description: anomalous concentration of the steroid salts derived from cholesterol in the liver, produced as bile acids and secreted in the biliary system as bile salts; these play an important role in the digestion and absorption of fats
Exact source: MP:0004774

Members (35):
Abcb11, Abcb4, Abcc3, Arv1, Atp10a, Atp8b1, Cd4, Cyp27a1, Cyp2c70, Cyp7a1, Cyp8b1, Fabp6, Gcgr, Gramd1c, Hsd17b4, Ift88, Kmt2d, Mboat4, Mir122, Nr0b2, Nr1h4, Nr5a2, Pcsk9, Pctp, Pon3,
Scp2, Sik3, Slc10a1, Slc10a2, Slc13a1, Slc51a, Slco3a1, Sox17, Stard10, Tlr4
